GO term: cellular response to raffinose
Species: Homo sapiens
Database: Gene Ontology annotations
Description: Any process that results in a change in state or activity of a cell (in terms of movement, secretion, enzyme production, gene expression, etc.) as a result of a raffinose stimulus.
Identifier: GO:0097403
Parent terms: is a cellular response to carbohydrate stimulus; is a response to raffinose
Aspect: biological process
Evidence codes: IEA electronic annotation; ISS sequence or structural similarity

Genes annotated directly (2):
- FBP1 (fructose-bisphosphatase 1): involved in, IEA
- ZFP36L1 (ZFP36 like 1 zinc finger CCCH-type): involved in, ISS; IEA
